Pill Rolling Tremor
Homo sapiens, Enrichr library DisGeNET

Set type: genes associated with a disease
Resource: https://www.disgenet.org

Genes (9):
- ACHE (acetylcholinesterase (Yt blood group))
- ADORA2A (adenosine A2a receptor)
- ADRB2 (adrenoceptor beta 2)
- ATP7A (ATPase copper transporting alpha)
- CHRM4 (cholinergic receptor muscarinic 4)
- CYP2D6 (cytochrome P450 family 2 subfamily D member 6 (gene/pseudogene))
- HTR1A (5-hydroxytryptamine receptor 1A)
- SCN8A (sodium voltage-gated channel alpha subunit 8)
- TRH (thyrotropin releasing hormone)
